# NatA complex

Organism: Saccharomyces cerevisiae S288C
Source: Gene Ontology annotations
Aspect: cellular component
Evidence codes: IBA biological aspect of ancestor; IDA direct assay; IEA electronic annotation; IPI physical interaction

A conserved complex that catalyzes the transfer of an acetyl group to an N-terminal Ser, Ala, Gly, or Thr residue of a protein acceptor molecule. In Saccharomyces the complex includes Nat1p and Ard1p, and may contain additional proteins.

Genes annotated directly (3):
- NAT1 (peptide alpha-N-acetyltransferase complex A subunit NAT1): part of, IDA PMID:14517307; IPI PMID:14517307; IBA; IEA
- ARD1 (peptide alpha-N-acetyltransferase complex A subunit ARD1): part of, IDA PMID:14517307; IPI PMID:14517307; IEA; IBA
- NAT5 (peptide alpha-N-acetyltransferase subunit NAT5): part of, IDA PMID:14517307; IPI PMID:14517307; IBA

Identifier: GO:0031415
Synonyms: N-terminal acetyltransferase A complex
Parent terms: is a N-terminal protein acetyltransferase complex
